microRNA set: NUPL1
Species: Homo sapiens
Database: miEAA, NPInter mature

microRNAs (61):
hsa-miR-556-3p, hsa-miR-4262, hsa-miR-4322, hsa-miR-499a-3p, hsa-miR-592, hsa-miR-548d-3p, hsa-miR-33b-3p, hsa-miR-296-3p, hsa-miR-92b-3p, hsa-miR-377-3p, hsa-miR-584-5p, hsa-miR-363-3p, hsa-miR-199b-3p, hsa-miR-124-3p, hsa-miR-448, hsa-miR-7-1-3p, hsa-miR-105-3p, hsa-miR-548o-3p, hsa-miR-181b-5p, hsa-miR-1825, hsa-miR-375-3p, hsa-miR-582-3p, hsa-miR-25-3p, hsa-miR-142-3p, hsa-miR-539-5p,
hsa-miR-548x-3p, hsa-miR-19a-3p, hsa-miR-513a-3p, hsa-miR-199a-3p, hsa-miR-3064-3p, hsa-miR-340-3p, hsa-miR-337-3p, hsa-miR-181d-5p, hsa-miR-130b-3p, hsa-miR-3074-3p, hsa-miR-1323, hsa-miR-488-3p, hsa-miR-527, hsa-miR-450b-3p, hsa-miR-92a-1-5p, hsa-miR-186-3p, hsa-miR-33a-3p, hsa-miR-32-3p, hsa-miR-30c-2-3p, hsa-miR-518a-3p, hsa-miR-644a, hsa-miR-147a, hsa-miR-570-3p, hsa-miR-367-3p, hsa-miR-7-2-3p,
hsa-miR-619-3p, hsa-miR-1208, hsa-miR-194-3p, hsa-miR-181c-3p, hsa-miR-30c-1-3p, hsa-miR-299-3p, hsa-miR-532-3p, hsa-miR-181a-3p, hsa-miR-4254, hsa-miR-19b-1-5p, hsa-miR-494-3p
